Organism: Homo sapiens
Source: CellMarker 2.0
Tissue: Urine
Condition: normal

Marker genes (4):
- CENPF (centromere protein F): experiment (PMID 33531352)
- PTTG1 (PTTG1 regulator of sister chromatid separation, securin): experiment (PMID 33531352)
- TOP2A (DNA topoisomerase II alpha): experiment (PMID 33531352)
- UBE2C (ubiquitin conjugating enzyme E2 C): experiment (PMID 33531352)

Cell type: Fibroblast, Urine
Cell Ontology: CL:0000057
Papers: Urinary Single-Cell Profiling Captures the Cellular Diversity of the Kidney. Journal of the American Society of Nephrology : JASN 2021 (PMID 33531352)
